# PD194377

Organism: Homo sapiens
Source: Probes & Drugs

Targets (6):
- CTSC (cathepsin C): inhibitor; covalent; biochemical pActivity 8.3; cellular pActivity 5.21
- CYP2D6 (cytochrome P450 family 2 subfamily D member 6 (gene/pseudogene)): biochemical pActivity 4.9
- CYP3A4 (cytochrome P450 family 3 subfamily A member 4): biochemical pActivity 5.44
- CYP1A2 (cytochrome P450 family 1 subfamily A member 2): biochemical pActivity 4.83
- CTSK (cathepsin K): biochemical pActivity 4.75
- CTSH (cathepsin H): biochemical pActivity 5.43
